TG(22:1(13Z)/18:1(9Z)/22:6(4Z,7Z,10Z,13Z,16Z,19Z))
Homo sapiens, Harmonizome dataset HMDB Metabolites of Enzymes

Link: http://www.hmdb.ca/metabolites/HMDB51593
Set type: metabolite
Association: protein-metabolite associations by manual literature curation
Measurement: association by literature curation

Genes (34):
APOA1, APOA4, APOA5, APOB, APOC3, APOE, CD36, CEL, CES1, CETP, CPT1A, CPT1B, CPT2, DGAT1, DGAT2, LIPA, LIPC, LIPE, LIPF, LIPG, LPL, MGLL, MOGAT1, MOGAT2, MOGAT3,
MTTP, P4HB, PLB1, PNLIP, PNLIPRP1, PNLIPRP2, PNPLA3, PNPLA4, SLC27A1
